Organism: Homo sapiens
Source: Harmonizome dataset Pathway Commons Protein-Protein Interactions
Set type: interacting protein
Association: protein-protein associations from low-throughput or high-throughput protein-protein interaction data
Measurement: association by data aggregation

Genes (1632):
AAK1, AAMP, AARD, ABCF1, ABT1, ACACA, ACAD11, ACADM, ACAT1, ACIN1, ACLY, ACOT9, ACOX1, ACTA1, ACTA2, ACTB, ACTBL2, ACTC1, ACTG1, ACTN1, ACTN2, ACTN3, ACTR3, ADD3, AEBP2,
AFDN, AGL, AGO1, AGO2, AGO3, AHCY, AHDC1, AHNAK, AHSA1, AIFM1, AIMP1, AIMP2, AKAP8, AKAP9, ALB, ALDH1B1, ALDH2, ALDH3A2, ALDH9A1, ALDOA, ALDOC, ALKBH2, ALYREF, AMPD1, ANAPC1,
ANAPC5, ANK2, ANKFY1, ANKRD18A, ANP32A, ANP32B, ANXA1, ANXA2, ANXA4, ANXA7, AP2A1, AP2A2, AP2B1, AP3B2, AP3D1, APEH, APEX1, API5, APLP1, APOBEC3B, APOBEC3C, APTX, AQR, ARF1, ARF3,
ARG1, ARHGAP17, ARHGAP21, ARHGAP32, ARHGEF11, ARHGEF12, ARHGEF2, ARHGEF6, ARID3A, ARID3B, ARNT, ARPC2, ARPC5, ARR3, ARRB1, ARRB2, ASB16, ASB2, ASB9, ASF1A, ASF1B, ASPH, ASXL1, ATAD3A, ATF2,
ATG16L1, ATG2A, ATG3, ATG4B, ATG7, ATP1A2, ATP5F1A, ATP5F1B, ATP5F1C, ATP5F1D, ATP5MG, ATP5PB, ATP5PO, ATP6V1G2, ATR, ATRX, ATXN2L, AUH, AZGP1, AZU1, BACH2, BAG4, BANF1, BANK1, BCAS2,
BCKDHA, BCL2L2-PABPN1, BCLAF1, BICD1, BOLA2, BPTF, BRD8, BRIX1, BRWD1, BSN, BUB3, BUD23, BUD31, BYSL, C18orf32, C19orf53, C1QBP, C8orf33, CACNA1S, CACYBP, CAD, CALD1, CALM1, CALML5, CALR,
CAMK2D, CAMK2G, CAMSAP3, CAND1, CANX, CAPN1, CAPRIN1, CAPZA1, CAPZB, CARM1, CASC3, CAT, CAVIN1, CBL, CBR1, CBR3, CBS, CBX1, CBX5, CBX6, CCAR1, CCDC106, CCDC124, CCDC59, CCDC86,
CCDC88C, CCDC9, CCNA2, CCT2, CCT3, CCT4, CCT5, CCT6A, CCT7, CCT8, CD81, CDC16, CDC40, CDC42, CDC5L, CDK13, CDK3, CDK4, CDK7, CDSN, CELF1, CENPA, CENPF, CENPV, CEP135,
CEP250, CEP350, CFL1, CGGBP1, CGN, CHAF1A, CHCHD1, CHCHD2, CHD3, CHD4, CHEK2, CHERP, CHLSN, CHM, CHTF18, CHTOP, CHUK, CIRBP, CKAP4, CKAP5, CKB, CLASP2, CLCF1, CLIC1, CLPB,
CLTA, CLTB, CLTC, CLTCL1, CMAS, CMSS1, CNBP, CNGA3, CNN1, CNN3, CNP, COA6, COL17A1, COLGALT1, COPB2, COPG2, COPS5, CORO1C, COXFA4, CPA1, CPAP, CPNE1, CPNE8, CPSF1, CPSF2,
CPSF6, CPSF7, CPT1A, CRCP, CRKL, CRNKL1, CRYBG1, CSDE1, CSN2, CSNK1A1L, CSNK2A1, CSNK2A2, CSNK2B, CSTA, CSTB, CSTF1, CSTF2, CSTF3, CTCF, CTNNA1, CTNNB1, CTNND1, CTPS1, CTSA, CTSD,
CTSG, CTTN, CUL1, CUL2, CUL3, CUL4A, CUL4B, CUL5, CUL9, CWC15, CWC22, CWC27, CWF19L1, CYP2C8, CYP4Z2P, DACT1, DAP3, DARS1, DARS2, DAZAP1, DBR1, DCAF1, DCAF12L2, DCD, DDA1,
DDB1, DDB2, DDOST, DDX1, DDX17, DDX18, DDX21, DDX23, DDX24, DDX27, DDX39A, DDX39B, DDX3X, DDX41, DDX46, DDX47, DDX5, DDX50, DDX54, DDX55, DDX56, DDX6, DECR2, DEK, DES,
DGAT2L7P, DGKE, DGKG, DGKH, DGKZ, DHRS2, DHX15, DHX16, DHX30, DHX36, DHX38, DHX57, DHX8, DHX9, DICER1, DIS3, DIS3L2, DKC1, DLAT, DLD, DLGAP4, DLST, DMD, DNAAF4, DNAH3,
DNAJA1, DNAJA2, DNAJB1, DNAJC10, DNAJC9, DNM1, DNMT1, DNTTIP1, DOK1, DOK7, DOT1L, DPF2, DPY30, DR1, DRAP1, DRG1, DSC2, DSG1, DSG4, DSP, DTYMK, DUS3L, DUT, DYNC1H1, DYNC1LI1,
DYNLL1, E2F1, EBNA1BP2, ECH1, EDC4, EED, EEF1A1, EEF1A2, EEF1B2, EEF1D, EEF1E1, EEF1G, EEF2, EFTUD2, EHHADH, EIF2AK2, EIF2AK4, EIF2S1, EIF2S2, EIF2S3, EIF3A, EIF3B, EIF3C, EIF3CL, EIF3D,
EIF3E, EIF3F, EIF3G, EIF3H, EIF3I, EIF3K, EIF3L, EIF3M, EIF4A1, EIF4A3, EIF4B, EIF4E, EIF4EBP3, EIF4G1, EIF4H, EIF5A, EIF5A2, EIF5B, EIF6, ELAVL1, ELF1, ELP4, EMG1, EML4, ENO1,
ENO2, EP400, EPB41L1, EPB41L2, EPB41L3, EPB41L5, EPDR1, EPPK1, EPRS1, ERCC6L2, ERH, ERI1, ESF1, ESR1, ESR2, EWSR1, EXOSC1, EXOSC10, EXOSC2, EXOSC3, EXOSC4, EXOSC5, EXOSC6, EXOSC7, EXOSC9,
EZR, F10, F7, FAF1, FAM120A, FAM151B, FAM91A1, FARP1, FARSA, FARSB, FASN, FASTKD2, FAU, FBL, FEN1, FGFBP1, FIP1L1, FLCN, FLG, FLG2, FLNA, FLNB, FLNC, FMR1, FN1,
FNIP1, FNTA, FOXK1, FOXK2, FTO, FTSJ3, FUBP1, FUBP3, FUS, FXR1, FYCO1, FYTTD1, G3BP1, G3BP2, GABARAP, GABARAPL1, GABARAPL2, GANAB, GAPDH, GAR1, GARS1, GART, GDI2, GEMIN5, GFAP,
GFM1, GGH, GIGYF1, GLA, GLO1, GLUD1, GM2A, GMPPA, GMPS, GNB3, GNL2, GNL3, GOLGA3, GOLGA4, GPC4, GPC6, GPI, GPKOW, GRSF1, GRWD1, GSN, GSPT1, GSTP1, GTF2I, GTF3C1,
GTF3C3, GTF3C4, GTF3C5, GTPBP1, GTPBP10, GTPBP4, GUCY2F, GUF1, GVINP1, GYG1, GYS1, H1-0, H1-1, H1-10, H1-3, H1-4, H1-5, H1-6, H2AC1, H2AC13, H2AC21, H2AC4, H2AC7, H2AJ, H2AX,
H2AZ2, H2BC1, H2BC12, H2BC13, H2BC15, H2BC17, H2BC21, H2BC3, H2BC5, H2BC7, H3-3A, H3-4, H3C2, H4C6, HACD3, HADHA, HADHB, HAT1, HBA2, HCFC1, HCFC2, HDAC1, HDAC2, HDAC5, HDGF,
HDLBP, HEATR4, HERC2, HEXIM1, HEXIM2, HKDC1, HLA-B, HMGA1, HMGA2, HMGB1, HMGB2, HMGB3, HNF1A, HNF4A, HNRNPA0, HNRNPA1, HNRNPA2B1, HNRNPA3, HNRNPAB, HNRNPC, HNRNPCL1, HNRNPD, HNRNPDL, HNRNPF, HNRNPH1,
HNRNPH2, HNRNPH3, HNRNPK, HNRNPL, HNRNPLL, HNRNPM, HNRNPR, HNRNPU, HNRNPUL1, HNRNPUL2, HP1BP3, HPRT1, HPSE, HR, HS2ST1, HSD17B10, HSD17B4, HSDL2, HSP90AA1, HSP90AA2P, HSP90AB1, HSP90AB2P, HSP90B1, HSPA1B, HSPA1L,
HSPA4, HSPA4L, HSPA5, HSPA6, HSPA7, HSPA8, HSPA9, HSPB1, HSPD1, HSPE1, HSPH1, HTATSF1, HUWE1, HYOU1, IARS1, ICAM1, IFI16, IFRD1, IFRD2, IGF2BP1, IGF2BP2, IGF2BP3, IGHG2, IGHM, IGKV1-5,
IGSF8, IK, IL7R, ILF2, ILF3, IMP3, IMPDH2, INA, IPO5, IQGAP1, IQSEC1, IRAK4, IRGQ, ITCH, ITGA4, JUP, KARS1, KATNAL2, KBTBD6, KCNAB1, KCNAB2, KCNH2, KCTD12, KCTD17, KCTD3,
KDM1A, KEAP1, KHDRBS1, KHSRP, KIF20B, KIF26A, KIF2A, KIF2C, KIF3A, KIFC1, KLF16, KLHL12, KNL1, KPNA2, KPNA7, KPNB1, KRI1, KRT1, KRT10, KRT13, KRT14, KRT16, KRT17, KRT18, KRT2,
KRT24, KRT3, KRT31, KRT33B, KRT35, KRT4, KRT5, KRT6A, KRT6B, KRT6C, KRT71, KRT75, KRT76, KRT77, KRT78, KRT8, KRT80, KRT82, KRT85, KRT9, KTN1, KYAT3, LAD1, LANCL1, LARP1,
LARP4, LARP4B, LARP7, LARS1, LAS1L, LDHA, LDHB, LEO1, LETM2, LGALS3BP, LGALS7B, LGMN, LIG3, LIMA1, LIN28B, LIN7A, LIN7C, LLGL1, LMNA, LMNB1, LONP1, LRP11, LRP1B, LRP4, LRPPRC,
LRRC1, LRRC15, LRRC47, LRRC59, LSG1, LSM1, LSM12, LSM14A, LSM14B, LSM2, LSM3, LSM6, LSM7, LTV1, LUC7L, LUC7L2, LUC7L3, LYAR, LYZ, MACF1, MACROH2A1, MAGOH, MAGOHB, MAMDC2, MAP1A,
MAP1B, MAP1LC3B, MAP1S, MAP3K1, MAP3K14, MAP3K7, MAP4, MAPK1, MAPK13, MARCKS, MARK2, MARK3, MARS1, MATR3, MAZ, MCCC2, MCM2, MCM3, MCM4, MCM5, MCM6, MDH2, MDM2, ME2, MED1,
MED12, MED13, MED14, MED16, MED17, MED23, MED24, MED27, MED4, METTL17, MGME1, MGMT, MICU1, MICU2, MIDEAS, MIF, MKI67, MMP2, MMS22L, MNDA, MOB1A, MOGS, MORF4L2, MOV10, MPG,
MPHOSPH10, MPO, MPP2, MPRIP, MRM1, MRPL11, MRPL12, MRPL17, MRPL40, MRPL44, MRPL45, MRPL48, MRPS11, MRPS12, MRPS14, MRPS15, MRPS18B, MRPS18C, MRPS2, MRPS21, MRPS22, MRPS23, MRPS27, MRPS28, MRPS31,
MRPS34, MRPS35, MRPS5, MRPS7, MRPS9, MSH2, MSH3, MSH6, MSI2, MTA2, MTDH, MTHFD1, MTHFD1L, MTPN, MTREX, MYBBP1A, MYH1, MYH10, MYH11, MYH13, MYH2, MYH3, MYH7, MYH9, MYL12A,
MYL12B, MYL3, MYL6, MYLK2, MYO1C, MYO3B, MYOCD, NAA38, NACA, NAP1L1, NAP1L4, NARS1, NARS2, NASP, NAT10, NAT8B, NBPF8, NBR1, NCBP1, NCOA3, NCOA7, NCOR2, NDUFS1, NEDD4, NEDD8,
NEK9, NELFA, NELFB, NELFCD, NFAT5, NFKB1, NIF3L1, NIP7, NIPSNAP1, NIPSNAP2, NKRF, NME1, NME2, NMT1, NOA1, NOC3L, NOC4L, NOLC1, NOM1, NONO, NOP10, NOP14, NOP16, NOP2, NOP53,
NOP56, NOP9, NPM1, NQO2, NRIP1, NSMAF, NSUN2, NUCLEOLIN, NUDC, NUDT1, NUDT16L1, NUDT21, NUFIP2, NUMA1, NUP205, NUP210, NUP214, NUP88, NUSAP1, NXF1, OAS3, OBSL1, P4HB, PABPC1, PABPC1L,
PABPC3, PABPC4, PABPC5, PABPN1, PACS1, PAF1, PAICS, PAIP2, PAK5, PARP1, PARP2, PATL1, PATZ1, PBRM1, PCBD1, PCBP1, PCBP2, PCMT1, PCNA, PDCD6, PDE4D, PDHB, PDIA3, PDIA6, PDXK,
PEBP1, PECR, PEF1, PEG10, PEG3, PELP1, PES1, PFKFB3, PFN1, PFN2, PGAM1, PGAM2, PGAM5, PGD, PGGT1B, PGK1, PHB1, PHB2, PHC2, PHF14, PHF3, PHGDH, PHKA2, PIAS1, PIK3C2A,
PIK3R2, PIK3R4, PIP, PIP4K2A, PKM, PKP1, PKP3, PLA1A, PLEC, PLK1, PLOD1, PLOD3, PLRG1, PLS3, PNKP, PNN, PNO1, PNPLA6, POF1B, POFUT2, POLB, POLD1, POLD2, POLD3, POLDIP2,
POLDIP3, POLG, POLG2, POLR1A, POLR1C, POLR1D, POLR1E, POLR1G, POLR2A, POLR2B, POLR2C, POLR2D, POLR2E, POLR2H, POLR2I, POLR3A, POLR3B, POLR3C, POLR3D, POLR3E, POLR3F, POLR3H, POLRMT, POP1, POP5,
POTEKP, POU2F1, PPA1, PPIA, PPIE, PPIG, PPIL4, PPM1A, PPM1B, PPM1G, PPP1CA, PPP1CB, PPP1CC, PPP1R10, PPP1R12A, PPP1R3A, PPP2CA, PPP2R1A, PPP2R2B, PPP3CB, PRDX1, PRDX2, PRDX3, PRDX4, PRDX6,
PREPL, PRH2, PRKAA1, PRKAG1, PRKCA, PRKCI, PRKCZ, PRKD1, PRKDC, PRKN, PRKRA, PRMT1, PRMT5, PROSER2, PRP4K, PRPF19, PRPF3, PRPF31, PRPF38B, PRPF39, PRPF4, PRPF6, PRPF8, PRPH, PRRC2A,
PRRC2C, PSIP1, PSMA6, PSMB1, PSMB2, PSMB5, PSMC3, PSMC4, PSMD1, PSME3, PSPC1, PTBP1, PTBP3, PTCD3, PTCH2, PUF60, PURA, PUS1, PUS7, PWP1, PYGL, PYM1, QARS, QPCT, RAB11FIP5,
RAB15, RAB1A, RAB33B, RAB39A, RAB3GAP2, RAB7A, RACK1, RAD17, RAE1, RALY, RAMAC, RAN, RANBP2, RANBP6, RANBP9, RANGAP1, RARS1, RARS2, RASAL3, RASSF5, RB1, RBBP4, RBBP6, RBM10, RBM14,
RBM15, RBM19, RBM22, RBM25, RBM26, RBM27, RBM28, RBM3, RBM34, RBM39, RBM4, RBM42, RBM43, RBM47, RBM4B, RBM8A, RBMS1, RBMX, RBMXL2, RCBTB1, RCC1, RCC2, RCN2, RDX, RECQL,
RELA, REPIN1, RFC1, RFC2, RFC3, RFC4, RFC5, RGS3, RING1, RMDN3, RNASE3, RNASEH1, RNF146, RNF2, RNMT, RNPS1, RO60, ROCK1, RPA1, RPA2, RPA3, RPF2, RPL10, RPL10A, RPL10L,
RPL11, RPL12, RPL13, RPL13A, RPL13AP3, RPL14, RPL15, RPL17, RPL18, RPL18A, RPL19, RPL21, RPL22, RPL23, RPL23A, RPL24, RPL26, RPL26L1, RPL27, RPL27A, RPL28, RPL29, RPL3, RPL30, RPL31,
RPL32, RPL34, RPL35, RPL35A, RPL36, RPL36A, RPL36AL, RPL37, RPL37A, RPL38, RPL3L, RPL4, RPL5, RPL6, RPL7, RPL7A, RPL7L1, RPL8, RPLP0, RPLP1, RPLP2, RPN1, RPP30, RPP38, RPS10,
RPS11, RPS12, RPS13, RPS14, RPS15A, RPS16, RPS17, RPS18, RPS19, RPS2, RPS20, RPS21, RPS23, RPS24, RPS25, RPS26, RPS27, RPS27L, RPS28, RPS29, RPS3, RPS3A, RPS4X, RPS4Y1, RPS4Y2,
RPS5, RPS6, RPS7, RPS8, RPS9, RPSA, RPTN, RRBP1, RRP1, RRP12, RRP1B, RRS1, RSL1D1, RTCB, RTL9, RTRAF, RUVBL2, S100A10, S100A11, S100A16, S100A8, S100A9, SAFB, SAFB2, SAG,
SAMHD1, SAP18, SART1, SART3, SATB1, SCAF1, SCAF11, SCAF4, SCML2, SCN1A, SCYL2, SDC3, SDHA, SDHB, SEC23A, SEC23B, SEC24A, SEC24B, SEC24C, SEC24D, SEPTIN2, SEPTIN7, SEPTIN9, SERBP1, SERPINB13,
SERPINB2, SERPINB3, SERPINB4, SERPINH1, SET, SF3A1, SF3A2, SF3A3, SF3B1, SF3B2, SF3B3, SF3B4, SF3B5, SFN, SFPQ, SGPL1, SHMT1, SHMT2, SIN3A, SIPA1L2, SKIC3, SKIC8, SLC16A1, SLC1A3, SLC25A13,
SLC25A3, SLC25A4, SLC25A5, SLC25A6, SLC7A6, SLIRP, SLK, SMAD6, SMARCA4, SMARCA5, SMARCAL1, SMARCB1, SMARCC1, SMARCC2, SMC1A, SMN2, SMTN, SMU1, SMURF1, SMURF2, SND1, SNRNP200, SNRNP27, SNRNP40, SNRNP70,
SNRPA, SNRPA1, SNRPB, SNRPB2, SNRPC, SNRPD1, SNRPD2, SNRPD3, SNRPE, SNRPF, SNRPG, SNW1, SON, SOX15, SOX9, SPATS2L, SPIN1, SPIN3, SPRR1B, SPTAN1, SPTBN1, SQSTM1, SREK1, SRP14, SRP9,
SRPK2, SRPRA, SRPRB, SRRM1, SRRM2, SRRT, SRSF1, SRSF10, SRSF11, SRSF12, SRSF2, SRSF3, SRSF4, SRSF5, SRSF6, SRSF7, SRSF8, SRSF9, SSB, SSBP1, SSR1, SSR4, SSRP1, STAT1, STAU1,
STAU2, STBD1, STIP1, STK3, STK38, STK38L, STK4, STRAP, STRBP, STXBP5, SUB1, SUGT1, SUMO1, SUMO2, SUPT16H, SUPT4H1, SUPT5H, SUPV3L1, SUZ12, SYCP2, SYMPK, SYNCRIP, SYNE1, SYNGAP1, TAB1,
TAF15, TAGLN2, TARBP2, TARDBP, TBC1D15, TBC1D2B, TBCD, TCEAL1, TCOF1, TCP1, TDRD5, TEFM, TENM3, TEX10, TF, TFAM, TFB2M, TFG, TFPI, TGIF2LY, TGM1, TGM3, THAP11, THOC6, THRAP3,
TIA1, TIAL1, TICAM2, TIMM50, TJP1, TJP2, TMC1, TMED1, TMED10, TMED2, TMED7, TMED9, TMEM109, TMEM160, TMEM214, TMOD3, TMPO, TNRC6B, TOGARAM1, TOLLIP, TONSL, TOP1, TOP2A, TOPAZ1, TOX4,
TP53, TPI1, TPM1, TPM4, TRA2A, TRA2B, TRAP1, TRIM11, TRIM21, TRIM24, TRIM25, TRIM28, TRIM29, TRIM45, TRMT112, TRMT2A, TRMT6, TRMT61A, TSC2, TSLIG2, TSLIG3A, TSLIG3B, TSN, TSR1, TSR2,
TTBK2, TTN, TUBA1A, TUBA1B, TUBA1C, TUBA3C, TUBA4A, TUBB, TUBB1, TUBB2A, TUBB3, TUBB4B, TUFM, TUT4, TXN, U2AF1, U2AF2, U2SURP, UBA1, UBA5, UBA52, UBAP2L, UBB, UBC, UBD,
UBE2O, UBR4, UBR5, UHRF1, ULK2, UNC80, USP10, USP11, USP24, USP34, USP39, USP42, USP7, USP9X, VARS2, VASP, VCP, VDAC2, VHL, VIM, VPS35, VSIG8, VTN, WBP2, WDFY3,
WDR11, WDR12, WDR18, WDR45B, WDR48, WDR5, WDR62, WDR77, WEE1, WWP1, WWP2, XAB2, XPA, XPNPEP3, XRCC1, XRCC5, XRCC6, XRN2, YAE1, YARS2, YBEY, YBX1, YBX3, YES1, YTHDC1,
YTHDC2, YTHDF2, YTHDF3, YWHAB, YWHAE, YWHAG, YWHAH, YWHAQ, YWHAZ, ZC2HC1A, ZC3H11A, ZC3H13, ZC3H14, ZC3H15, ZC3H4, ZC3HAV1, ZC3HAV1L, ZCCHC8, ZFP91, ZFR, ZMYM4, ZNF207, ZNF326, ZNF33A, ZNF33B,
ZNF346, ZNF510, ZNF622, ZNF638, ZNF787, ZRANB2, ZYX

Gene list: HIST1H1C
histone cluster 1, H1c. Histones are basic nuclear proteins responsible for nucleosome structure of the chromosomal fiber in eukaryotes. Two molecules of each of the four core histones (H2A, H2B, H3, and H4) form an octamer, around which approximately 146 bp of DNA is wrapped in repeating units, called nucleosomes. The linker histone, H1, interacts with linker DNA between nucleosomes and functions in the compaction of chromatin into higher order structures. This gene is intronless and encodes a member of the histone H1 family. Transcripts from this gene lack polyA tails but instead contain a palindromic termination element. This gene is found in the large histone gene cluster on chromosome 6. [provided by RefSeq, Jul 2008] (NCBI Entrez Gene Database, 3006)
Link: http://www.ncbi.nlm.nih.gov/gene/3006
